Set: mks1
Species: Homo sapiens
Database: Harmonizome dataset GeneRIF Biological Term Annotations
Description: Meckel syndrome, type 1. The protein encoded by this gene localizes to the basal body and is required for formation of the primary cilium in ciliated epithelial cells. Mutations in this gene result in Meckel syndrome type 1 and in Bardet-Biedl syndrome type 13. Multiple transcript variants encoding different isoforms have been found for this gene. [provided by RefSeq, Sep 2009] (NCBI Entrez Gene Database, 54903)
Set type: biological term
Association: gene-biological term associations from literature-supported statements describing functions of genes
Measurement: association by literature curation

Genes (4):
B9D1 B9D2 MKS1 TMEM67
